Acyl-CoA dehydrogenase/oxidase, N-terminal
Homo sapiens, Harmonizome dataset InterPro Predicted Protein Domain Annotations

Link: https://www.ebi.ac.uk/interpro/entry/IPR013786
Set type: protein domain
Association: protein-protein domain associations by sequence similarity to domain signatures
Measurement: association by computational motif search

Genes (13):
ACADS, ACAD9, IVD, ACOX2, ACADVL, ACAD11, ACAD8, ACADSB, GCDH, ACADL, ACOX1, ACADM, ACAD10
